Organism: Xenopus laevis
Source: Gene Ontology annotations
Aspect: cellular component
Evidence codes: IDA direct assay; IEA electronic annotation

Genes annotated directly (3):
- kcnq1.L (potassium channel, voltage gated KQT-like subfamily Q, member 1 L homeolog): located in, IEA
- kcnq1.S (potassium channel, voltage gated KQT-like subfamily Q, member 1 S homeolog): located in, IEA
- ctnnb1.L (catenin beta 1 L homeolog): located in, IDA PMID:18981481

Further genes annotated to more specific terms (91):
- slc4a1.L (solute carrier family 4 member 1 (Diego blood group) L homeolog)
- slc16a12.S (solute carrier family 16 member 12 S homeolog)
- slc4a8.S (solute carrier family 4, sodium bicarbonate cotransporter, member 8 S homeolog)
- slc40a1.S (solute carrier family 40 (iron-regulated transporter), member 1 S homeolog)
- slc16a6.S (solute carrier family 16 member 6 S homeolog)
- abcc4.L (ATP binding cassette subfamily C member 4 L homeolog)
- slc22a8.S (solute carrier family 22 (organic anion transporter), member 8 S homeolog)
- slc16a7.L (solute carrier family 16 member 7 L homeolog)
- slc16a3.L (solute carrier family 16 member 3 L homeolog)
- slc31a1.L (solute carrier family 31 (copper transporter), member 1 L homeolog)
- slc29a2.L (solute carrier family 29 (equilibrative nucleoside transporter), member 2 L homeolog)
- slc4a9.L (solute carrier family 4 member 9 L homeolog)
- slc17a5.L (solute carrier family 17 member 5 L homeolog)
- aqp2.L (aquaporin 2 L homeolog)
- lin7c.L (lin-7 homolog C L homeolog)
- aqp2.S (aquaporin 2 S homeolog)
- slc22a2.L (solute carrier family 22 (organic cation transporter), member 2 L homeolog)
- slc7a8.S (solute carrier family 7 member 8 S homeolog)
- pkd2.L (polycystin 2, transient receptor potential cation channel L homeolog)
- plpp3.S (phospholipid phosphatase 3 S homeolog)
- anxa1.L (annexin A1 gene 1 L homeolog)
- cd81.S (CD81 protein S homeolog)
- cxadr.L (CXADR, Ig-like cell adhesion molecule L homeolog)
- slc22a5.L (solute carrier family 22 member 5 L homeolog)
- anxa1.2.L (annexin A1 gene 2 L homeolog)
- aqp8.S (aquaporin 8 S homeolog)
- slc4a1.S (solute carrier family 4 member 1 (Diego blood group)S homeolog)
- plpp3.L (phospholipid phosphatase 3 L homeolog)
- hephl1.L (hephaestin like 1 L homeolog)
- spef1.S (sperm flagellar 1 S homeolog)
- slc43a2.L (solute carrier family 43 (amino acid system L transporter), member 2 L homeolog)
- slc4a4.S (solute carrier family 4 member 4 S homeolog)
- slc17a5.S (solute carrier family 17 member 5 S homeolog)
- slc46a1.L (solute carrier family 46 (folate transporter), member 1 L homeolog)
- nod2.L (nucleotide-binding oligomerization domain-containing protein 2 L homeolog)
- aqp4.L (aquaporin 4 L homeolog)
- aqp3.L (aquaporin 3 (Gill blood group) L homeolog)
- slc16a3.S (solute carrier family 16 member 3 S homeolog)
- slc29a1.L (solute carrier family 29 member 1 (Augustine blood group) L homeolog)
- slc43a2.S (solute carrier family 43 (amino acid system L transporter), member 2 S homeolog)
- slc39a14.S (solute carrier family 39 (zinc transporter), member 14 S homeolog)
- slc16a1.L (solute carrier family 16 member 1 L homeolog)
- abcc5.L (ATP binding cassette subfamily C member 5 L homeolog)
- aqp3.S (aquaporin 3 (Gill blood group) S homeolog)
- nod1.S (nucleotide binding oligomerization domain containing 1 S homeolog)
- slc5a3.L (solute carrier family 5 member 3 L homeolog)
- adcy8.L (adenylate cyclase 8 (brain) L homeolog)
- cd81.L (CD81 protein L homeolog)
- slc9a1.S (solute carrier family 9 member 1 S homeolog)
- slco1b3.S (solute carrier organic anion transporter family member 1B3 S homeolog)
- slc4a7.L (solute carrier family 4, sodium bicarbonate cotransporter, member 7 L homeolog)
- slc22a6.S (solute carrier family 22 (organic anion transporter), member 6 S homeolog)
- anxa1.S (annexin A1 gene 1 S homeolog)
- slc4a4.L (solute carrier family 4 member 4 L homeolog)
- lin7b.L (lin-7 homolog C L homeolog)
- slc16a10.S (solute carrier family 16 member 10 S homeolog)
- lin7c.2.L (lin-7 homolog C, gene 2 L homeolog)
- rhbg.L (Rh family B glycoprotein L homeolog)
- slc16a7.S (solute carrier family 16 member 7 S homeolog)
- slco1b3.L (solute carrier organic anion transporter family member 1B3 L homeolog)
- slc29a1.S (solute carrier family 29 member 1 (Augustine blood group) S homeolog)
- dstyk.S (dual serine/threonine and tyrosine protein kinase S homeolog)
- slc16a10.L (solute carrier family 16 member 10 L homeolog)
- slc16a2.L (solute carrier family 16, member 2 (thyroid hormone transporter) L homeolog)
- kcnj16.S (potassium inwardly rectifying channel subfamily J member 16 S homeolog)
- slc16a6.L (solute carrier family 16 member 6 L homeolog)
- abcc10.L (ATP binding cassette subfamily C member 10 L homeolog)
- slc16a1.S (solute carrier family 16 member 1 S homeolog)
- dio1.L (deiodinase, iodothyronine type 1 L homeolog)
- aqp8.L (aquaporin 8 L homeolog)
- slc4a7.S (solute carrier family 4, sodium bicarbonate cotransporter, member 7 S homeolog)
- vsig8.L (V-set and immunoglobulin domain containing 8 L homeolog)
- palm.S (paralemmin S homeolog)
- adcy8.S (adenylate cyclase 8 (brain) S homeolog)
- atp2c2.S (ATPase, Ca++ transporting, type 2C, member 2 S homeolog)
- atp2c2.L (ATPase, Ca++ transporting, type 2C, member 2 L homeolog)
- slc40a1.L (solute carrier family 40 (iron-regulated transporter), member 1 L homeolog)
- slc5a3.S (solute carrier family 5 member 3 S homeolog)
- slc16a2.S (solute carrier family 16, member 2 (thyroid hormone transporter) S homeolog)
- slc39a14.L (solute carrier family 39 (zinc transporter), member 14 L homeolog)
- cxadr.S (CXADR, Ig-like cell adhesion molecule S homeolog)
- slc19a1.L (solute carrier family 19 (folate transporter), member 1 L homeolog)
- palm.L (paralemmin L homeolog)
- anxa1.2.S (annexin A1 gene 2 S homeolog)
- slc6a12.L (solute carrier family 6 (neurotransmitter transporter), member 12 L homeolog)
- slc7a8.L (solute carrier family 7 member 8 L homeolog)
- rhbg.S (Rh family B glycoprotein S homeolog)
- nlrc3.L (NLR family, CARD domain containing 3 L homeolog)
- kcnj16.L (potassium inwardly rectifying channel subfamily J member 16 L homeolog)
- slc9a1.L (solute carrier family 9 member 1 L homeolog)
- slc31a1.S (solute carrier family 31 (copper transporter), member 1 S homeolog)

GO term: basal part of cell
The region of a cell situated near the base. For example, in a polarized epithelial cell, the basal surface rests on the basal lamina that separates the epithelium from other tissue.
Identifier: GO:0045178
Parent terms: is a cellular anatomical structure
Child terms with annotated genes: basal plasma membrane (93)
